Organism: Rattus norvegicus
Source: miEAA, miRWalk GO mature

microRNAs (1):
rno-miR-26a-5p

microRNA set: GO0032570 response to progesterone stimulus
